Phenotype: Abnormal posturing
Species: Homo sapiens
Database: Human Phenotype Ontology gene annotations
Description: Involuntary flexion or extension of the arms and legs.
Identifier: HP:0002533
Parent terms: is a Abnormality of movement

Genes with this phenotype in their diseases (7):
- AOPEP (aminopeptidase O (putative)): dystonia 31 (OMIM:619565)
- TOR1A (torsin family 1 member A): early-onset generalized limb-onset dystonia (OMIM:128100)
- PRNP (prion protein (Kanno blood group)): Huntington disease-like 1 (ORPHA:157941, occasional)
- ABCD4 (ATP binding cassette subfamily D member 4): methylmalonic acidemia with homocystinuria, type cblJ (OMIM:614857)
- TIMM8A (translocase of inner mitochondrial membrane 8A): deafness dystonia syndrome (OMIM:304700, 1/1)
- EPG5 (ectopic P-granules 5 autophagy tethering factor): Vici syndrome (OMIM:242840)
- PANK2 (pantothenate kinase 2): Classic pantothenate kinase-associated neurodegeneration (ORPHA:216866, frequent)
